CDHR5 (Homo sapiens): relations recorded in curated interaction databases

CDHR5 interacts with CDHR2 (IntAct) [PMID 24725409]; EFNB1 (IntAct/BioGRID) [PMID 28514442, 33961781]; FITM2 (IntAct/BioGRID) [PMID 28514442, 33961781]; HNRNPH1 (BioGRID) [PMID 26760575]; JMJD8 (IntAct/BioGRID) [PMID 28514442, 33961781]; KRAS (BioGRID) [PMID 30639242]; LEMD3 (IntAct/BioGRID) [PMID 28514442, 33961781]; LGALS1 (IntAct/BioGRID) [PMID 28514442, 33961781]; MBLAC2 (IntAct/BioGRID) [PMID 28514442, 33961781]; MYO7B (IntAct) [PMID 24725409]; ODR4 (BioGRID) [PMID 33961781]; RETSAT (IntAct/BioGRID) [PMID 28514442, 33961781]; SAPCD2 (BioGRID) [PMID 33961781]; SORL1 (IntAct/BioGRID) [PMID 28514442]; UFSP2 (IntAct/BioGRID) [PMID 28514442, 33961781]; USH1C (IntAct) [PMID 24725409]; VIRMA (BioGRID) [PMID 29507755]; XPO7 (IntAct/BioGRID) [PMID 28514442, 33961781].